# S 14489

Organism: Homo sapiens
Source: Probes & Drugs

Targets (8):
- ADRA1B (adrenoceptor alpha 1B): biochemical pActivity 7.66
- ADRA1A (adrenoceptor alpha 1A): biochemical pActivity 7.66
- DRD2 (dopamine receptor D2): biochemical pActivity 7.31
- HTR1B (5-hydroxytryptamine receptor 1B): biochemical pActivity 6.22
- ADRA1D (adrenoceptor alpha 1D): biochemical pActivity 7.66
- HTR2A (5-hydroxytryptamine receptor 2A): biochemical pActivity 6.85
- HTR3A (5-hydroxytryptamine receptor 3A): biochemical pActivity 6.43
- HTR1A (5-hydroxytryptamine receptor 1A): biochemical pActivity 9.21
